Skin Vesicle
Homo sapiens, Harmonizome dataset DisGeNET Gene-Phenotype Associations

A circumscribed, fluid-containing, epidermal elevation generally considered less than 10mm in diameter at the widest point. (Human Phenotype Ontology, HP_0200037)

Link: https://www.disgenet.org/browser/0/1/0/C3814530
Set type: phenotype
Association: gene-phenotype associations curated from genetic association studies
Measurement: genetic association by data aggregation from genome-wide association and other genetic association studies

Genes (19):
- ATP2A2 (ATPase sarcoplasmic/endoplasmic reticulum Ca2+ transporting 2)
- ATP2C1 (ATPase secretory pathway Ca2+ transporting 1)
- COL7A1 (collagen type VII alpha 1 chain)
- CTC1 (CST telomere replication complex component 1)
- DKC1 (dyskerin pseudouridine synthase 1)
- DSC3 (desmocollin 3)
- KRT14 (keratin 14)
- KRT5 (keratin 5)
- NHP2 (NHP2 ribonucleoprotein)
- NOP10 (NOP10 ribonucleoprotein)
- PARN (poly(A)-specific ribonuclease)
- PKP1 (plakophilin 1)
- PLEC (plectin)
- RTEL1 (regulator of telomere elongation helicase 1)
- STAT3 (signal transducer and activator of transcription 3)
- TERT (telomerase reverse transcriptase)
- TINF2 (TERF1 interacting nuclear factor 2)
- USB1 (U6 snRNA biogenesis phosphodiesterase 1)
- WRAP53 (WD repeat containing antisense to TP53)
